microRNA set: GO0047238 glucuronosyl n acetylgalactosaminyl proteoglycan 4 beta n acetylgalactosaminyltransferase activity
Species: Mus musculus
Database: miEAA, miRWalk GO mature

microRNAs (2):
mmu-miR-362-5p mmu-miR-297a-5p
